Relations of Homo sapiens TVP23C-CDRT4 in curated interaction databases, through Pathway Commons

TVP23C-CDRT4 interacts with VIRMA (BioGRID) [PMID 29507755].